negative regulation of cAMP-dependent protein kinase activity
Mus musculus, Gene Ontology annotations

Any process that stops, prevents or reduces the frequency, rate or extent of cAMP-dependent protein kinase activity.

Identifier: GO:2000480
Synonyms: negative regulation of 3',5' cAMP-dependent protein kinase activity; negative regulation of 3',5'-cAMP-dependent protein kinase activity; negative regulation of adenosine 3',5'-cyclophosphate-dependent protein kinase activity; negative regulation of ATP:protein phosphotransferase (cAMP-dependent) activity; negative regulation of cAMP-dependent protein kinase, intrinsic catalyst activity; negative regulation of cyclic AMP-dependent protein kinase activity
Parent terms: is a negative regulation of protein serine/threonine kinase activity; is a regulation of cAMP-dependent protein kinase activity
Aspect: biological process
Evidence codes: IDA direct assay; ISO sequence orthology

Genes annotated directly (2):
- Pkia (protein kinase inhibitor, alpha): acts upstream of or within, ISO PMID:7905001
- Pkib (protein kinase inhibitor beta, cAMP dependent, testis specific): acts upstream of or within, IDA PMID:7905001
